Simian retrovirus 1: curated Gene Ontology annotations
Source: UniProt-GOA
Evidence codes: ISS sequence or structural similarity

dUTP diphosphatase activity (molecular function, GO:0004170)
- pro (Gag-Pro polyprotein): enables, ISS
- pol (Gag-Pro-Pol polyprotein): enables, ISS
